DEAF1 (DEAF1 transcription factor)
Homo sapiens, ChEA3 tissue library, upper GI

Content: genes co-expressed with the factor in samples of this tissue

Co-expressed genes (300):
TIMM8BP2, UBE2D3P1, RP11-436J20.1, RPL37P15, ZNF239, RPLP1P11, RP13-15M17.1, RPSAP29, P2RX3, TRAPPC9, RP11-124L9.6, MYOM2, RP11-458F8.3, CTD-2161E19.1, SDHAP3, LACTB, HDAC4, CKLF-CMTM1, SH3GL1P3, HNRNPA3P3, RP11-428J1.2, AC091633.2, RP11-373E16.1, RP11-40C6.2, PKP2,
RPS11P7, FOXS1, RPL34P23, RP11-977G19.10, SRARP, BSN, NFKBIL1, CRLF2, PRR5, ZNF260, SIKE1, DEPDC7, RPL4P4, FBLN5, RPL9P32, RP11-864N7.2, RP11-477G18.2, FZD8, PDPN, HNRNPCP2, RPL37P23, ADAT2, GRIN2B, TUBBP1, PCBP4,
BNIP1, PALD1, VPS26C, CERS1, CEP250, GUSBP9, LEMD2, CNIH3, RPL21P39, PCBD1, TLCD3A, MAN2A1, LAT2, PPP1R1B, RGS3, AC008753.3, ZDBF2, AC016727.3, PSMC1P1, NF2, QTRT2, RP1-274L7.4, RP11-310N16.1, CTC-425K20.1, MRPL38,
EPPIN, TMEM18, TRAPPC5, RP11-318C24.1, CDC40, RPS19P1, EXOC2, AP000936.1, HECTD4, GPBP1L1, SIPA1L3, RPL3P7, KLHL21, SCML4, GPR62, CRYL1, TRPM4, PIK3CA, GABBR1, LAMTOR3, AL354822.1, ZNF254, POLA1, AC136616.1, AVPR1A,
KIN, CYLD, HPSE2, WNK4, RPLP1P6, SERTAD2, ORC5, RP11-261B23.2, VAMP7, NDUFAF1, CIDEB, TMEM256, ZFAND4, STING1, ZNF177, RP11-203F10.6, RMP64, FARP1, PAIP1, MRNIP, EXTL3, SPRYD7, MRPS15, SDS, RP11-212P7.1,
GSTM4, ALDH8A1, GAL3ST3, RP3-384D21.2, HNRNPA3P6, ROBO3, SNRPA1, SH3GL1, FOXF2, RCHY1, ZNF195, SCRIB, AC007040.11, GPR107, AFF2, GAMT, RP11-586D19.1, BLVRA, NIPAL3, TNFSF12, NAAA, ATRAID, ZNF157, BMS1P13, DCHS2,
OBSCN-AS1, CKS1BP7, XXBAC-BCX105G6.12, BRWD3, SETD7, NDE1, RAD1, TMEM33, EBPL, CCDC178, ARIH2OS, WASH7P, RP13-512J5.1, RAC1P2, CNTN3, RP11-302B13.1, N4BP1, ZNF791, CRIPTO3, TMEM185A, BRD8, ZNF826P, FHL2, SUGT1P2, ANAPC7,
ETFA, CYP2E1, KCNH6, PTTG1, PLAG1, H3C4, SKAP2, FBP1, EID1, COX5A, ABL1, PFKFB2, ABCA11P, KMT2D, PET100, NECTIN4-AS1, SLC41A3, RNF216, WDSUB1, BMS1P9, TMEM70, AC159540.14, NOP9, HOMEZ, ZNF844,
KLHL5, PANK2, PRLHR, HMGB1P31, APOL3, USPL1, CD96, IDH3G, CC2D1A, TRAPPC14, RP11-9J18.1, CDHR1, SH2D3C, BMP4, SLC26A2, AC005014.5, AMIGO1, ATN1, RP11-25I15.1, TMEM175, DNAJC15, TLX3, PIK3CD, UBE2D2, TRIM13,
GATAD2A, BMS1P11, SV2B, PARVB, LYSMD4, SH3GL1P1, ZNF274, CERCAM, PEAR1, ZNF664, RIMS3, PCDHGB4, HDAC9, ZBTB7A, ZNRF2, C8orf89, BMP2, CENPBD1P, RP11-592N21.1, REPS2, LEPROTL1, HSPA7, NAA15, WDR91, C14orf132,
ADPGK, PPP2R5A, FAAH, TUBB6, GFM2, OAZ2, IFRD2, SLC16A2, DELE1, RGR, MIA, NOTCH1, CHRNA7, ADCY10P1, CCNY, CACUL1, LAPTM5, PCNP, TSEN15, ZZEF1, ABCC6, NUDT8, SNIP1, PPP2R3B, LOXL3,
WASH6P, RAB4A, ZNF595, VPS4B, PPP4R3B, RP11-231N9.1, PCDHGA1, VMA22, FMN1, SPTY2D1, CRB2, MLLT6, PHLDA3, CELF3, SIAH1, EME2, SNX30, AF131216.1, GPLD1, MYO1D, KCNAB3, RALA, RLIMP1, MARCHF7, LIPG
